Organism: Homo sapiens
Source: Gene Ontology annotations
Aspect: biological process
Evidence codes: IDA direct assay; IEA electronic annotation; IMP mutant phenotype

Genes annotated directly (4):
- EIF2AK4 (eukaryotic translation initiation factor 2 alpha kinase 4): involved in, IMP PMID:25329545
- PEX2 (peroxisomal biogenesis factor 2): involved in, IDA PMID:27597759
- LARP1 (La ribonucleoprotein 1, translational regulator): involved in, IMP PMID:25940091
- EIF2A (eukaryotic translation initiation factor 2A): involved in, IEA

Further genes annotated to more specific terms (52):
- ATF2 (activating transcription factor 2)
- ATF3 (activating transcription factor 3)
- ATF4 (activating transcription factor 4)
- ATXN3 (ataxin 3)
- BECN1 (beclin 1)
- CASTOR1 (cytosolic arginine sensor for mTORC1 subunit 1)
- CDKN1A (cyclin dependent kinase inhibitor 1A)
- DEPDC5 (DEP domain containing 5, GATOR1 subcomplex subunit)
- EIF2AK2 (eukaryotic translation initiation factor 2 alpha kinase 2)
- EIF2AK3 (eukaryotic translation initiation factor 2 alpha kinase 3)
- EIF2S1 (eukaryotic translation initiation factor 2 subunit alpha)
- FAS (Fas cell surface death receptor)
- FLCN (folliculin)
- GCN1 (GCN1 activator of EIF2AK4)
- GPR155 (G protein-coupled receptor 155)
- IMPACT (impact RWD domain protein)
- ITFG2 (integrin alpha FG-GAP repeat containing 2)
- KICS2 (KICSTOR subunit 2)
- KPTN (kaptin, actin binding protein)
- LARS1 (leucyl-tRNA synthetase 1)
- MAP1LC3A (microtubule associated protein 1 light chain 3 alpha)
- MAP3K5 (mitogen-activated protein kinase kinase kinase 5)
- MAPK1 (mitogen-activated protein kinase 1)
- MAPK3 (mitogen-activated protein kinase 3)
- MAPK8 (mitogen-activated protein kinase 8)
- MIOS (meiosis regulator for oocyte development)
- MTOR (mechanistic target of rapamycin kinase)
- NPRL2 (NPR2 like, GATOR1 complex subunit)
- NPRL3 (NPR3 like, GATOR1 complex subunit)
- PRKCH (protein kinase C eta)
- PRKD1 (protein kinase D1)
- RNF152 (ring finger protein 152)
- RNF167 (ring finger protein 167)
- RRAGA (Ras related GTP binding A)
- RRAGB (Ras related GTP binding B)
- RRAGC (Ras related GTP binding C)
- RRAGD (Ras related GTP binding D)
- SAMTOR (S-adenosylmethionine sensor upstream of mTORC1)
- SAR1A (secretion associated Ras related GTPase 1A)
- SAR1B (secretion associated Ras related GTPase 1B)
- SEH1L (SEH1 like nucleoporin)
- SESN1 (sestrin 1)
- SESN2 (sestrin 2)
- SESN3 (sestrin 3)
- SH3GLB1 (SH3 domain containing GRB2 like, endophilin B1)
- SLC38A2 (solute carrier family 38 member 2)
- SZT2 (SZT2 subunit of KICSTOR complex)
- TFEB (transcription factor EB)
- TRIM32 (tripartite motif containing 32)
- UCP2 (uncoupling protein 2)
- WDR24 (WD repeat domain 24)
- WDR59 (WD repeat domain 59)

GO term: response to amino acid starvation
Any process that results in a change in state or activity of a cell or an organism (in terms of movement, secretion, enzyme production, gene expression, etc.) as a result of deprivation of amino acids.
Identifier: GO:1990928
Parent terms: is a response to starvation
Child terms with annotated genes: cellular response to amino acid starvation (53)
